Organism: Macaca mulatta
Source: Gene Ontology annotations
Aspect: biological process
Evidence codes: IBA biological aspect of ancestor; IEA electronic annotation

Genes annotated directly (3):
- DDO (D-aspartate oxidase): involved in, IBA
- BLOC1S6 (biogenesis of lysosomal organelles complex 1 subunit 6): involved in, IEA
- ASPA (aspartoacylase): involved in, IEA

Further genes annotated to more specific terms (8):
GOT2, HAAO, KYNU, KMO, GOT1, NADSYN1, AFMID, GOT1L1

GO term: aspartate metabolic process
The chemical reactions and pathways involving aspartate, the anion derived from aspartic acid, 2-aminobutanedioic acid.
Identifier: GO:0006531
Synonyms: aspartate metabolism
Parent terms: is a amino acid metabolic process; is a dicarboxylic acid metabolic process
Child terms with annotated genes: L-aspartate biosynthetic process (3); L-aspartate catabolic process (2); 'de novo' NAD+ biosynthetic process from L-aspartate (5)
